abnormal epididymal fat pad morphology
Mus musculus, Mouse Genome Informatics, Mammalian Phenotype annotations of single-gene genotypes

any structural anomaly of the encapsulated adipose tissue associated with the epididymis

Identifier: MP:0006319
Synonyms: abnormal epididymal fat depot morphology; abnormal periepididymal fat pad morphology
Parent terms: is a abnormal abdominal fat pad morphology
Child terms with annotated genes: absent epididymal fat pad (1); abnormal epididymal fat pad weight (92)

Genes whose perturbation gives this phenotype (34):
- Prdx5 (peroxiredoxin 5): Prdx5<tm1Dsle>/Prdx5<tm1Dsle> PMID:29777756
- Cebpd (CCAAT/enhancer binding protein delta): Cebpd<tm1Aki>/Cebpd<tm1Aki> PMID:9405372
- Hsd11b1 (hydroxysteroid 11-beta dehydrogenase 1): Hsd11b1<tm1Yko>/Hsd11b1<tm1Yko> PMID:15047607; Hsd11b1<tm1.2Tuck>/Hsd11b1<tm1.2Tuck> PMID:23832962
- Lep (leptin): Lep<ob>/Lep<ob> PMID:7815168
- Bscl2 (BSCL2 lipid droplet biogenesis associated, seipin): Bscl2<tm1.2Gliu>/Bscl2<tm1.2Gliu> PMID:21551454; Bscl2<tm1.1Lchan>/Bscl2<tm1.1Lchan> PMID:24358199
- Ucp3 (uncoupling protein 3 (mitochondrial, proton carrier)): Ucp3<tm1Rei>/Ucp3<tm1Rei> PMID:18713955
- Prdx3 (peroxiredoxin 3): Prdx3<tm1Hjha>/Prdx3<tm1Hjha> PMID:21902452
- Dmd (dystrophin, muscular dystrophy): Dmd<em1Wehi>/Y PMID:38602028
- Unc5c (unc-5 netrin receptor C): Unc5c<rcmTg(Tert)5Hwl>/Unc5c<rcmTg(Tert)5Hwl> PMID:14562603
- Sra1 (steroid receptor RNA activator 1): Sra1<tm1a(EUCOMM)Hmgu>/Sra1<tm1a(EUCOMM)Hmgu> PMID:24675075
- Agpat1 (1-acylglycerol-3-phosphate O-acyltransferase 1): Agpat1<tm1Garg>/Agpat1<tm1Garg> PMID:28973305
- Klf3 (Kruppel-like transcription factor 3 (basic)): Klf3<tm1Merc>/Klf3<tm1Merc> PMID:18391014
- Pik3r1 (phosphoinositide-3-kinase regulatory subunit 1): Pik3r1<tm1.1Geno>/Pik3r1<+> PMID:26974159
- Ace (angiotensin I converting enzyme): Ace<tm1Unc>/Ace<+> PMID:15522949; Ace<tm3Unc>/Ace<+> PMID:15522949
- Dnm3os (dynamin 3, opposite strand): Dnm3os<tm1Tkk>/Dnm3os<tm1Tkk> PMID:18985749
- Trib1 (tribbles pseudokinase 1): Trib1<tm1Aki>/Trib1<tm1Aki> PMID:23515163
- Apoe (apolipoprotein E): Apoe<tm3(APOE*4)Mae>/Apoe<tm3(APOE*4)Mae> PMID:18725890
- Ncoa3 (nuclear receptor coactivator 3): Ncoa3<tm1Jxu>/Ncoa3<tm1Jxu> PMID:17098861
- Adrb2 (adrenergic receptor, beta 2): Adrb2<tm1Bkk>/Adrb2<tm1Bkk> PMID:10358008
- Lpin1 (lipin 1): Lpin1<fld>/Lpin1<fld> PMID:10884287
- Lgr4 (leucine-rich repeat-containing G protein-coupled receptor 4): Lgr4<Gt(pGT0TMpfs)1Wcs>/Lgr4<Gt(pGT0TMpfs)1Wcs> PMID:16406039
- Ptpn11 (protein tyrosine phosphatase, non-receptor type 11): Ptpn11<tm1.1Ics>/Ptpn11<+> PMID:25288766
- Cbl (Cbl proto-oncogene): Cbl<tm1Ddlb>/Cbl<tm2Wlan> PMID:17130487
- Ccl2 (C-C motif chemokine ligand 2): Ccl2<tm1Rol>/Ccl2<tm1Rol> PMID:16691291
- Prxl2a (peroxiredoxin like 2A): Prxl2a<tm1(KOMP)Vlcg>/Prxl2a<tm1(KOMP)Vlcg> PMID:26629401
- Brs3 (bombesin-like receptor 3): Brs3<tm1Jfb>/Brs3<tm1Jfb> PMID:18039774
- Agtr2 (angiotensin II receptor, type 2): Agtr2<tm1Tin>/Y PMID:15793237
- Trp53inp1 (transformation related protein 53 inducible nuclear protein 1): Trp53inp1<tm1Acar>/Trp53inp1<tm1Acar> PMID:25828351
- Mpzl3 (myelin protein zero-like 3): Mpzl3<tm1(KOMP)Mbp>/Mpzl3<tm1(KOMP)Mbp> PMID:24531688
- Lepr (leptin receptor): Lepr<db>/Lepr<db> PMID:16691291
- Pttg1 (pituitary tumor-transforming gene 1): Pttg1<tm1Sme>/Pttg1<tm1Sme> PMID:12626748
- Pparg (peroxisome proliferator activated receptor gamma): Pparg<tm1Lja>/Pparg<+> PMID:15716267
- Serpine1 (serine (or cysteine) peptidase inhibitor, clade E, member 1): Serpine1<tm1Mlg>/Serpine1<tm1Mlg> PMID:14747283
- Vgf (VGF nerve growth factor inducible): Vgf<tm1Srjs>/Vgf<tm1Srjs> PMID:10433265

Further genes annotated to more specific terms (90):
Plaat3, Npr3, Dok1, Sertad2, Brd2, Crbn, Sgms2, Rcan2, Kbtbd2, Psip1, Cebpb, Prlh, Mapk8, Maf1, Arv1, Bcat2, Ptpn1, Kmt2b, Htr2c, Tlr4, Actb, Osmr, Ap1s2, Atp6ap2, Pla2g1b,
Bbs12, Itprid2, Kdm3a, Adig, G0s2, Dusp1, Nr2c2, Fmo5, Lncenc1, Ccdc92, Esrra, Fabp2, Acer1, Lipa, Or4m1, Cspg4, Gnas, Prmt7, Npy6r, Slc5a10, Tlr5, Slc27a5, Pck1, Angptl3, Acot13,
Ffar3, Serpina3c, Prkab1, Ank2, Ppp1r3g, Tnks, Phf2, Apol6, Rapgef3, Rps6kb1, Agtrap, Tbc1d4, Npffr2, Cyp4x1, Pik3c2g, Hdc, Lgals12, Sirt7, Gpd2, Serpina12, Plin1, Mtfmt, Nr1h4, Ghr, Wdr13,
Npy1r, C1qtnf2, Plekhn1, Esr1, Mlxipl, Hif1an, Vldlr, Fhip2b, Agt, Plin2, Atp5if1, Thra, Gpr61, Mstn, Ncor2
